Organism: Sus scrofa
Source: Gene Ontology annotations
Aspect: molecular function
Evidence codes: IEA electronic annotation

Genes annotated directly: enables, IEA (8):
CFP, STK3, JMJD6, BICRA, SAV1, NSD3, HIF1A, NOTCH1

GO term: transcription regulator activator activity
A molecular function regulator that increases the activity of a transcription regulator via direct binding and/or post-translational modification.
Identifier: GO:0140537
Parent terms: is a molecular function activator activity
